# PMC3017081__F4

Organism: Homo sapiens
Source: Harmonizome dataset PFOCR Pathway Figure Associations 2023
Set type: pathway

Cell cycle G1/S check point subnetwork (Pathway Figure Optical Character Recognition, )

Genes (32):
TGIF2, CDK6, CDK2, SMAD4, CCNA1, ABL1, RB1, GSK3B, NPAT, SKP2, PLAGL1, IFI27, ATR, UHRF2, CDC25A, CDKN2B, SMAD3, CCNE1, E2F1, TGFB1, TFDP1, CDKN2D, CDK4, CKS1B, CDKN2A,
CCND1, TP53, CDKN1A, CDK1, HDAC1, GRB2, ATM

Study: PMC3017081
Link: https://pfocr.wikipathways.org/figures/PMC3017081__F4.html
